Gene set: abnormal optic cup morphology
Species: Mus musculus (genes given as human orthologs)
Database: Harmonizome dataset MPO Gene-Phenotype Associations
Description: any structural anomaly of double walled structured formed by expansion and invagination of the distal end of the optic vesicle that develops into the pigmented and sensory layers of the retina while the mouth of the optic cup eventually forms the pupil of the eye (Mammalian Phenotype Ontology, MP_0004269)
Link: http://www.informatics.jax.org/searches/Phat.cgi?id=MP:0004269
Set type: phenotype
Association: gene-phenotype associations from phenotyping studies of knockout mice
Measurement: association by various assays depending on phenotype

Genes (13):
ARID1A BRD1 CRIM1 GLI3 HESX1 MITF PAX6 PHC1 RAB23 RAX RPL24 SHH VSX2
